TG(20:1(11Z)/16:1(9Z)/20:1(11Z))
Homo sapiens, Harmonizome dataset HMDB Metabolites of Enzymes

Link: http://www.hmdb.ca/metabolites/HMDB50452
Set type: metabolite
Association: protein-metabolite associations by manual literature curation
Measurement: association by literature curation

Genes (34):
- APOA1 (apolipoprotein A1)
- APOA4 (apolipoprotein A4)
- APOA5 (apolipoprotein A5)
- APOB (apolipoprotein B)
- APOC3 (apolipoprotein C3)
- APOE (apolipoprotein E)
- CD36 (CD36 molecule (CD36 blood group))
- CEL (carboxyl ester lipase)
- CES1 (carboxylesterase 1)
- CETP (cholesteryl ester transfer protein)
- CPT1A (carnitine palmitoyltransferase 1A)
- CPT1B (carnitine palmitoyltransferase 1B)
- CPT2 (carnitine palmitoyltransferase 2)
- DGAT1 (diacylglycerol O-acyltransferase 1)
- DGAT2 (diacylglycerol O-acyltransferase 2)
- LIPA (lipase A, lysosomal acid type)
- LIPC (lipase C, hepatic type)
- LIPE (lipase E, hormone sensitive type)
- LIPF (lipase F, gastric type)
- LIPG (lipase G, endothelial type)
- LPL (lipoprotein lipase)
- MGLL (monoglyceride lipase)
- MOGAT1 (monoacylglycerol O-acyltransferase 1)
- MOGAT2 (monoacylglycerol O-acyltransferase 2)
- MOGAT3 (monoacylglycerol O-acyltransferase 3)
- MTTP (microsomal triglyceride transfer protein)
- P4HB (prolyl 4-hydroxylase subunit beta)
- PLB1 (phospholipase B1)
- PNLIP (pancreatic lipase)
- PNLIPRP1 (pancreatic lipase related protein 1)
- PNLIPRP2 (pancreatic lipase related protein 2 (gene/pseudogene))
- PNPLA3 (patatin like domain 3, 1-acylglycerol-3-phosphate O-acyltransferase)
- PNPLA4 (patatin like domain 4, phospholipase and triacylglycerol lipase)
- SLC27A1 (solute carrier family 27 member 1)
